Structure: abdominal segment 9
Species: Drosophila melanogaster
Database: Alliance of Genome Resources curated wild-type expression
Description: Ninth most anterior segment of the abdomen.
Identifier: FBbt:00000030
Parent terms: is a terminal segment; part of telson
Child terms with annotated genes: embryonic abdominal segment 9 (7); larval abdominal segment 9 (39); adult abdominal segment 9 (2); abdominal segment 9 anterior compartment (1)

Genes expressed here (4):
- gsb-n (gooseberry-neuro): (embryonic stage 14, immunohistochemistry) PMID:8375335; (embryonic stage 17, immunohistochemistry) PMID:8375335; 2 more
- Abd-B (Abdominal B): (embryonic stage 13, RNA in situ) PMID:1680045
- tsh (teashirt): (embryonic stage 14, in situ reporter) PMID:28305845; (embryonic stage 15, in situ reporter) PMID:28305845; 6 more
- gsb (gooseberry): (late extended germ band stage, immunohistochemistry) PMID:8375335; (embryonic stage 12, immunohistochemistry) PMID:8375335; 4 more

Further genes annotated to more specific terms (41):
- ap (apterous)
- elav (embryonic lethal abnormal vision)
- btl (breathless)
- tau (tau)
- cad (caudal)
- dpp (decapentaplegic)
- TfAP-2 (Transcription factor AP-2)
- bab2 (bric a brac 2)
- abd-A (abdominal A)
- Myo61F (Myosin 61F)
- Dr (Drop)
- prd (paired)
- lz (lozenge)
- Btk (Bruton tyrosine kinase)
- Decay (Death executioner caspase related to Apopain/Yama)
- eyg (eyegone)
- wg (wingless)
- rpr (reaper)
- dsx (doublesex)
- Cdk1 (Cyclin-dependent kinase 1)
- esg (escargot)
- bnl (branchless)
- al (aristaless)
- puc (puckered)
- tnc (tenectin)
- toe (twin of eyg)
- en (engrailed)
- ci (cubitus interruptus)
- dve (defective proventriculus)
- Dll (Distal-less)
- caup (caupolican)
- lncRNA:iab8 (long non-coding RNA:iab8)
- hid (head involution defective)
- Ten-a (Tenascin accessory)
- bab1 (bric a brac 1)
- htl (heartless)
- Wnt2 (Wnt oncogene analog 2)
- Myo31DF (Myosin 31DF)
- hh (hedgehog)
- mir-iab-8 (mir-iab-8 stem loop)
- T48 (Transcript 48)
